Regulator: E2F2 (E2F transcription factor 2)
Species: Homo sapiens
Database: RegNetwork

Targets (1140):
SLC41A1, KNSTRN, INSM1, RSBN1, SLC30A1, H2AC18, KANSL3, HNRNPA0, NT5DC3, AOC3, CYP2R1, SCX, UBE2D3, RCOR2, SAP30L, SUZ12, HOXC10, WDR62, ATAD1, DNAJC11, PANK2, PRAG1, BHLHE23, CDK3, MCM3,
ALDOA, SLITRK1, GCH1, AFG2B, ARHGAP36, COPS6, SEZ6, LOC285074, UBL7, MIRLET7I, PIGF, IL17RD, ACSL1, CDCA7, NKX6-2, ANAPC15, LINC01619, GTPBP1, CDH16, SLC2A13, EMC6, DCAF7, TIGD3, REEP1, SPRY2,
UBC, ING2, RPS20, TRHDE-AS1, RNF168, MDGA1, PTGS2, PEG3, DTL, LINC00933, LAMTOR1, SETD2, UBE2S, AMPD2, LIN52, SSR4, SNORA37, EIF3A, FAM76B, ADAMTS14, GATA1, FBXW4, ARL6IP6, TMEM132E, UBE2M,
GRM7, TRIP12, NEK2, PROX1, ADD3, HCN4, MAP7D1, HNRNPD, SP6, MYL12A, SETD1B, STOML2, LINC00114, GAL3ST4, ENAH, TAF1C, LINGO2, BKGD, MXI1, C2CD4C, PCSK2, RUMY4, MIR3618, SCYL3, SRSF1,
ATP8B5P, IGF2, KANSL1, PROB1, MSH3, GRIA4, ADRM1, H2AX, LRSAM1, TRAF3, FABP5P3, MMUT, DCTPP1, C17orf67, MSH6, PLEKHH3, MKX, NLGN2, AKAP13, IER5L, ERI3, MAPT-IT1, CCDC59, BLVRA, BACH1,
HTR7, IPO4, RASSF4, ENKD1, CCNT2, TXNDC11, SEH1L, CHMP2A, EFNB1, ZNF180, H2AZ1, PRPS2, PPP1R7, SUGP1, NOL4L, GATA3-AS1, ZNF503-AS2, SMC3, CARMIL2, CIMAP1B, KMT5A, PDC, STX5, NPY1R, GDE1,
CBFA2T2, CAMK2N2, MCM4, NR2C2AP, DUSP29, DUSP4, RIPOR1, EPS15L1, TAF11, SMS, MIR4751, SEPTIN8, TLE3, CACHD1, KCNC4, CLASP2, MYCN, EFCAB5, GAMT, ARRDC3, SNX19P2, MEMO1, GCHFR, GPRC5B, NPR3,
B4GALT1, TFDP2, FBXO2, TLL2, C4orf33, ZIM2, ITPRID2, SOHLH2, SAP30, TNFRSF10D, H3C10, SRSF7, PHC1, DACT2, DHX9, LTN1, CIDECP1, NOL9, GPR19, H2BC17, AOC2, YIPF1, MIMT1, PAGR1, SGCZ,
RAB11FIP3, EXT2, TRAPPC11, CRELD2, ATPAF1, MIR130A, MAFA, GLRA3, MELK, CLIC1, TACC3, DZIP1L, ANKRD13D, MBNL1, GLYR1, EIF4A1, CAPRIN1, DNAJB14, PCNA-AS1, DDX21, OAT, ZNF644, NBEAL2, SYNE1, TMEM179B,
CHMP4A, KCNQ3, PRPF38A, MIR196A2, ZRANB3, NOG, PAX6, SEZ6L2, CRIM1-DT, AGBL5, FPGT-TNNI3K, MUM1, SCAI, RUFY4, USP49, CSDE1, TRADD, XKR7, MIR19B1, PLAU, CBX3, IPO11, TEPSIN, NOLC1, MIR26B,
GAPDH, STUM, IRX5, HCFC1, SDC1, FBLN1, MIR9-2HG, ARID3B, POLR3GL, TMEM256, MORF4L1, EIF5A, MFSD6L, MIR19A, WNT9A, BSPRY, PRODH, GRWD1, NAIP, CDC42BPA, MIR218-1, XPO1, GLCE, RTP4, ARHGEF9,
PHYHIPL, RTP1, ZNF384, SLC39A14, CRABP1, TAF7, AMDHD1, RASAL2, DELEC1, LPL, STXBP1, NSFP1, MIR124-2HG, PTPRB, SMCHD1, NDUFAB1, SRRM1, CELF4, NDUFC1, RUMY2, SV2B, SLC6A2, DLG3, CYP19A1, LINC00938,
IL1RAPL1, LHX3, NELL2, LOC728392, CDKN2C, HOXA-AS3, MCIDAS, KRT82, GON4L, DENR, KDM6A, UCK1, MIR378D2, PPP1R12B, TYW2, IFT43, ECEL1, TMPO, CCT3, WRAP73, MIR18A, RB1, ASB9, MIR3615, LHX2,
MIR636, STMN1, PABPC1, ZNF292, MAPK8IP3, CTNNB1, GGA1, GNAO1-AS1, CNBP, ZMAT1, NKX2-4, CLK2, RET, EFCAB7, BMP15, CREG1, ADAMTS19, CHRDL1, HS3ST3B1, NSD3, ATF7, AHDC1, CZIB, HMGB2, BAHCC1,
SIX5, NSF, MRPL49, THEM6, TMX2, TRAPPC9, APBB2, AMIGO1, BTBD10, PLCL2, CD151, MBD2, DNAH6, MORC4, PTPRK, DLL4, H2AC13, FEZF1, MAGOH, NR2F1, CCDC121, VAMP3, PRDM1, NDUFA7, CA2,
SSBP4, ST7-OT4, EPM2A, AIF1L, BRD7, EPHB3, RPL36AL, RTN4, DLEU1, TRMT13, KCNC1, LURAP1L, RANBP1, SMARCE1, CHRD, SALL1, SSBP3, POLR3A, ERBIN, C2CD2L, FUT2BP, IGFBP3, SLC2A3, RSBN1L, ARSJ,
NFIL3, CSNK2B, BCL9L, RABEP1, GHRH, RAP1GAP, SMIM32, CES4A, ATP10A, PALB2, PIMREG, LPGAT1, RBM12B-AS1, TMED4, NKD2, USP2, VPS4A, THAP4, BCAR1, EPO, RASGRP3, KRT18P55, SCN8A, PDGFA, LRRC4,
SNTA1, NTRK3, ARHGAP11A, HDAC8, CEBPA-DT, HNRNPDL, OTX1, CDX4, ITGA3, UNG, CASP8AP2, PCDH7, SORCS2, FOXL3-OT1, PAK6-AS1, MRPL3, MIR1248, PRKACA, PPP6R3, SLC75A1, CCNA1, NMT2, CLK3, PCOLCE, GIN1,
VMP1, PRRG3, SNORD12C, NAA50, TRPM2, CHCHD7, TMEM92, SMG6, PPP1R9B, HMGA1, NOP14, TASOR, RDH16, TGFBR1, TSC22D1-AS1, PAPPA, SOX3, SCARNA11, HUS1B, ERF, VAC14, ETF1, CFL1, GTF3C2, ZEB1,
SEBOX, HES7, ABCB10, OR2C1, CLIP1, TP73, SLC25A20, LIN37, ST7, ATF5, PPIG, DEK, KCNRG, RAB11B, ATL3, MIR17, SHB, KLHDC3, CDKN1B, PHOX2B, RYBP, PEX12, DYRK1A, ELAVL4, OTUD7B,
CNOT10, LOC283856, XRCC1, POLA2, E2F3, SIVA1, UTP4, TMEM80, KLHL35, YTHDC1, NECTIN3-AS1, PHOX2A, HOXA10, ZCCHC8, NHLRC2, MXD3, DYNC2H1, POLD3, PCDHB10, CRAMP1, MIR1282, C6orf52, CDC25A, ETS1, CNOT6L,
BCL6B, TMEM60, HAT1, MIR1915HG, TCP1, KIAA0825, CNNM1, IGF2BP1, CBX1, H3P6, ARF3, YBX2, LOC100133315, TMEM200B, ATP2C2, CASC15, CBX5, OXR1, PDCD7, NRK, TCEAL5, MCF2L, PIGN, BRSK2, POU4F1,
GALNT11, CHRM4, SCYL2, ARID3A, GMNN, ODAD2, FPGT, MBD5, ECPAS, GRIN3A, TMEM53, NIP7, PRRT2, RHD, NPAS3, SUMO3, PPP1R3E, ZNF574, LSG1, PRR12, HORMAD1, RPL15, TRIP10, TFAP4, CDC45,
CIMIP1, H4C14, REL-DT, TLL1, DIAPH1, RAD23A, IQCK, KCNQ4, PRR14L, SP3, CBLB, EHBP1, SNORD2, SLC22A23, SMC4, OPRM1, GBX2, NECTIN1, GTF2E1, HAUS8, ZBTB4, BAP1, LIN54, SULT4A1, HESX1,
LIN28B, CCNE1, PHF5A, PPM1J, SSTR1, CCDC33, EPM2AIP1, TBX19, BROX, MOB3B, KCNS2, GNAS, MIR1227, CRADD, HS6ST3, SPACDR, CTCF, PIK3R5, CNOT9, NINL, SRSF2, HOTTIP, MIR1244-1, JUN-DT, CBX8,
MYOZ3, TAFA4, UBR7, ZACN, FZD9, UTRN, HS6ST1, SNORD12B, OTX2, DHX40, CBLIF, DHX30, WNT5A, HNRNPUL1, LACTB2-AS1, RBM26-AS1, PPM1D, SLC35A3, SERPINE1, PPRC1, COLGALT1, ZGRF1, DNAJC9-AS1, ARF5, PRORP,
SYP, ST6GAL1, EML2-AS1, H2AC11, EXT1, PKMYT1, RHCE, SP8, SCUBE3, RHOC, TENT4A, SCRT2, TNS3, TMEM256-PLSCR3, DPF2, P2RX3, PARD3, ACBD6, ADM, MOSPD3, SLC12A2, MIR1914, LINC01116, VPS35L, IGF1R,
SPMIP1, NOTCH2NLA, PRRC2C, MZB1, TAF5L, NUP62, RTN4R, XKR5, H2AC12, SHROOM4, KCND2, ERH, LOC150776, CDC6, OVOL2, RUSC1, GGPS1, SORL1, TMUB2, RHOBTB1, TPT1-AS1, PARD6B, SNORA4, MIR1244-3, PROKR1,
CTDSP1, C21orf58, AP1S1, PTMA, ATG16L2, MIR935, ADCY1, CELF1, APPL1, TRMT6, ABHD10, NFYC-AS1, AMIGO3, FOXRED1, RPL29, USP1, RUMY1, CADPS, UNCX, DNAAF2, XIAP, BTBD7, FBXO9, RSRC2, RIMS2,
CCDC85C, N4BP1, SESN1, PIGV, FIZ1, SNORD10, TUG1, FHOD1, DCTN3, PCSK1, TUBA4A, MIR20A, ELOVL6, NDC1, CCDC12, DTX1, EDEM3, TYMP, SAYSD1, TMEM132E-DT, PTH2, CCNT1, BARX1, MCM5, CAMK2A,
MIR618, RAB3GAP1, DPH5, MYL3, SNTB2, PATL1, RBM22, AARSD1, LGI2, METTL15, CLTA, FCHSD1, RUNDC1, POLD2, NUP153, CHST11, POLE2, DCLK1, LRRC4C, MIF-AS1, MAP3K5, PCDH18, SLC16A6, AP4M1, LPAR2,
NUP155, VPS11, ADCY10, SNORA67, EMC3, ESYT1, NHERF1, ITPR1, CCP110, TAP1, PRDM8, TYRO3, NCBP2, C9orf72, SOX4, CLTC, PEF1, ANTKMT, BECN1, PCDHGA9, LINC00466, TRAPPC4, MIR1306, SNORD12, RNF227,
SPHK1, ZNF543, ZEB2-AS1, PTBP3, CNNM3, METTL3, GNB5, MACIR, SIK2, H2BC3, H3-3A, SIM2, BIK, PALD1, CDK2, HOXB7, CFAP57, ZNF653, SLC10A7, ZIC4, RTBDN, FARS2, LINC00629, TMEM187, GLB1L2,
SNORA48, TFDP1, TACR3, CREG2, MAPT, ARHGAP6, FUS, XRCC6, PPIE, LYPLAL1, RBL1, EHD1, ACTMAP, LRCH3, TUBB, CBX6, NETO1, MZT1, TSPAN7, MIR1244-2, FBRSL1, OGFOD2, MCMBP, CUX1, SPOCK3,
ZFX, LBR, MYCNOS, SRP68, ZNF524, TMEM245, SNAR-F, NR6A1, ACTR6, STAG1, RAB11FIP5, TPBGL, SLC4A2, KRT19, MRPL24, ZNF614, SLC16A2, MEIS1-AS3, PTPRZ1, USP44, PURB, ASTN1, PDE4B, TMEM108, LMAN2,
NFATC4, PFDN5, SPSB1, TGFB2, ALOXE3, LATS2, CBLN1, SAP30BP, NALF1, CTDSPL, SENP1, ITGB1BP2, STXBP5L, MIR92A1, ALKBH5, TNFRSF10A, WBP2NL, CPNE5, RPS6KB1, ARMC5, HOXC12, CCNE2, APOM, TMX2-CTNND1, SNORA63,
MIR196B, LINC00602, ACCS, MAPRE1, DIDO1, MYBL2, PTPN14, LINC00473, CSRP2, GMPPB, LTBP4, BRPF1, STK35, MCFD2, UBP1, SOX15, ARID1A, MAMSTR, HOXB9, HIRA, ATP5PF, KIAA0586, STAG2, ZFAS1, OAS2,
SFT2D3, ZNF444, FANCG, AMPD3, TSPY2, SNORD54, LRRC36, PIM1, CLPX, PITX2, PCNA, CAMK2B, B3GALT6, DHRS3, MRPS6, SCML1, POLR1G, DUOXA2, KCNG4, LRRFIP1, NOTCH2, ZNF771, RGMA, LOC51145, CACUL1,
EN2, DDX42, DAXX, TADA3, NRGN, PIP4K2B, SMIM5, PGAP1, ANO8, ZFC3H1, NES, PRLHR, LIN7A, CTDNEP1, ILF3-DT, TOMM40, PHKB, IDH3G, TH, MIR17HG, GINS1, ARL6IP5, PPP3CA, SRCAP, TNXB,
ZCCHC3, TJP3, MRTO4, LRTOMT, TRIM39, EML6, MAP3K7, CD320, MIR1915, GPR158, MEPCE, MIR3917, PCDHGC3, GATA3, TRIM37, PABIR2, H2BC4, CDH2, EIF4A2, CAP1, SLC6A4, MIS12, PLA2G15, RBPMS-AS1, KCNA7,
KLHDC1, RPS6, CASR, GNB3, TEX9, E2F1, ZNF830, TRIM39-RPP21, ZNF616, MRFAP1, SNORA29, XPO7, N4BP2L1, MGC12916, FECH, NLGN3, SUV39H1, NFATC2IP, GAD1, RBM28, SLC25A31, OARD1, YY1, MIR4738, MIR1247,
MPST, SLC20A1, LRP3, MIR4781, ATP5PB, ZDHHC17, IL4I1, LMNA, TCF4, LOC100132215, NXT2, SLC1A5, BABAM2, TRA2B, HAMP, GPAA1, ZNF804A, SYNGR3, APIP, BRD2, NPEPL1, ACTL10, GALR2, C1S, PHLDB1,
HAPSTR1, UHRF1, MIR129-2, KCNA3, RPA2, H2BC11, GLUD1, MCM7, DOCK9, LINC01124, ZBTB22, KLF9, DMC1, RAD51, SLC15A1, CENPM, HCN3, ZRANB2-AS1, ZNF516, AGPAT4, FANCD2OS, KIAA1143, TCEANC2, HERC2P2, COG8,
LINC01126, SOX9, TAS2R38, CDCA3, NSFL1C, PXMP2, CSTF2T, PPCS, CSRNP1, RABL6, PLAUR, CATSPERD, TTI1, TMEM143, ARHGAP1, CCNA2, SNORA81, FANCF, TERF2IP, STAT5B, RTKN, NASP, SUMO2, IGF2R, KIRREL1,
BRPF3, MPPED2, SV2C, GARRE1, ASB14, H2BC13, DNMT1, CHST14, UXS1, SP1, GLI2, GEN1, PKD1L1, BMPR1B, ZNF280D, PRKCE, UXT-AS1, NIPBL, P2RY2, ENDOD1, PAN2, MIR3143, ORC2, SLC25A32, SPCS3,
TUFT1, VAT1, POLR2M, CCT6B, TP53I13, RAI1, MCM10, PRDM6, SEMA6D, PRR36, PLEKHJ1, MED17, CDK5R1, WNK1, MCM6
